# hsa-miR-588

Organism: Homo sapiens
Source: Harmonizome dataset TargetScan Predicted Nonconserved microRNA Targets
Set type: microRNA
Association: target gene-microRNA associations predicted using nonconserved miRNA seed sequences
Measurement: association by computational motif search

microRNA 588. microRNAs (miRNAs) are short (20-24 nt) non-coding RNAs that are involved in post-transcriptional regulation of gene expression in multicellular organisms by affecting both the stability and translation of mRNAs. miRNAs are transcribed by RNA polymerase II as part of capped and polyadenylated primary transcripts (pri-miRNAs) that can be either protein-coding or non-coding. The primary transcript is cleaved by the Drosha ribonuclease III enzyme to produce an approximately 70-nt stem-loop precursor miRNA (pre-miRNA), which is further cleaved by the cytoplasmic Dicer ribonuclease to generate the mature miRNA and antisense miRNA star (miRNA*) products. The mature miRNA is incorporated into a RNA-induced silencing complex (RISC), which recognizes target mRNAs through imperfect base pairing with the miRNA and most commonly results in translational inhibition or destabilization of the target mRNA. The RefSeq represents the predicted microRNA stem-loop. [provided by RefSeq, Sep 2009] (NCBI Entrez Gene Database, 693173)

Genes (525):
GPN3, CENPN, NUP50, TMEM233, ARL15, MTX3, POTEF, DMXL1, PIGX, PGM5, CTTNBP2NL, CEP128, CNOT7, COL4A4, ZNF496, FAM227A, ZCCHC9, ZNF716, TDRD6, OTUD6B, C1orf35, DSN1, DAAM2, ZNF479, TKTL2,
ST6GALNAC2, CCNA2, NALCN, CYSTM1, MRGPRF, HTR4, OTOR, ITIH4, CERK, SET, SEMA5A, ZNF160, TACR1, ZNF544, RIMBP3B, SOX9, MDN1, NUAK2, NIPA1, CD36, CD74, AWAT2, ANKRD42, TXNIP, CD99L2,
CERKL, ZNF582, ROBO1, ETV5, GMIP, RIMBP3C, CDK18, DHRS11, RIMBP3, LDAF1, ABCC6, KRABD5, PKD1L2, ETS2, SUCLG2, HMGA2, MARK1, EIF6, CIB1, ZNF317, IDO2, RHOJ, AZI2, ARHGEF15, PRLR,
WASL, XRCC2, SEPTIN8, SASH1, QTGAL, CLBA1, SLC1A3, MRPL43, CA5B, CLEC5A, PTCHD4, GPR65, TRDN, GRPR, TMX2, UBE2H, DDA1, FAM107A, DCLRE1C, FUT3, C12orf43, SNHG28, CRTC3, NTRK2, TBL2,
CEBPG, TMCC2, RDH10, SLC68A1, COL4A6, PKD1, RGR, ELF4, ARNT2, SEC14L4, SELENOO, INF2, PATE2, RGS20, TMEM44, SFT2D3, ZNF202, NOTCH4, TMEM252, ZNF418, ST6GALNAC1, ARC, GGA1, METTL2B, NKPD1,
EMX2, LHX6, AOC3, MTMR3, DGCR8, SNX27, PFKFB2, RAB26, POLM, CLDN19, ZNF254, CCDC22, MGAT5B, LOC100132146, IKBKE, PDXP, GALNT15, CYLD, ZBED10P, PAX7, SLC27A4, TRPS1, ITIH5, MAT1A, DAB2IP,
BAIAP3, ZFAND1, SLC35B4, TRIM7, MELTF, GPC1, LDLRAD3, JADE2, TMEM106B, GLP1R, SMPD4, RPH3A, ANKRD30B, RARS1, ZNF91, GULP1, KCNAB1, XPO7, NWD1, ATF7IP2, DBNL, STOML3, TRUB1, MMP20, ZWILCH,
AP2S1, ZNF484, ATG13, SLC19A2, DYRK2, APTX, TTLL2, ETNK2, HELZ2, SVEP1, BAALC, MRAP2, ZNF500, STPG1, IDE, FZD5, IREB2, SREK1, KLHDC7A, KNDC1, SERINC1, HPRT1, NLE1, ANO6, OGA,
ABCD1, ANKS1A, PIK3R2, TOP3A, FOXA1, RXFP2, DLG1, GDE1, KLHDC10, ESR1, GRID2IP, ZNF430, RNASE11, IRF1, PRSS23, P4HB, TLCD3A, NEDD4, UBA3, GPC4, SBF1, PRR35, KLHL14, PTPN20, ZNF277,
DAGLB, SLC11A2, SCN7A, CD2BP2, TENT5D, ODAM, HMGCLL1, NHERF2, SLC24A2, ZNF395, SLC26A7, IGDCC4, SNRNP40, RAD51D, PDGFB, OSER1, FOXO3, LOC253044, C15orf32, ANKLE1, ADAMTS18, RGS19, ZNF175, PKHD1, UQCC3,
PEX19, AXDND1, SOX21, IRS2, RCSD1, GABRB2, RUNDC3B, EFNB3, HTT, ADAMTS6, COG6, HRH3, FAM219B, RNF157, STK26, CACNG4, E2F2, ENAH, ANKRD34C, ZBTB6, CORO1C, PER2, C10orf67, MDM4, CCDC80,
GID8, CFAP126, TMEM132B, HILPDA, TCEANC, ECHDC2, KIF21B, SNED1, PTGIS, MED9, MCTS1, NHSL3, FBXL5, TC2N, ARHGEF9, MAP3K21, CEP55, MTFR1, PTPRF, AQP4, TXNDC9, CFAP73, ZNF549, DCBLD2, ZNF558,
PRKAR1A, OR2W5, CD5, H2BW2, ACIN1, PIGT, ZNF641, LYNX1, KBTBD12, COA7, TBX15, USP53, TUB, PRDM1, HMGN3, SLC6A20, RTL5, DUSP9, TSPAN11, USP13, PITHD1, MUC21, MUC22, SLC10A6, AMZ1,
METTL2A, GINS3, C12orf75, ATP6V1G1, SLC34A1, DISC1, ZSWIM4, JAGN1, USP37, RCAN3, TMX4, BTBD7, MRAS, NIPAL4, GGA3, CAVIN4, PLA2G4F, CSRNP2, DLX3, PWWP2A, KHDC1L, XKRX, KCNQ3, HHLA1, NUP62,
MDH1B, TIGIT, MCIDAS, HDAC2, CCR5, GPR137C, ZFP37, LARP4, SIRT5, GPR176, SIGLEC1, NXT2, COX15, VPS26C, EIF2AK1, MIEF1, SULF2, HMGA1, DPPA5, RFLNA, PLEKHG4, ATAD2B, SEC23IP, PPIL6, ZNF664-RFLNA,
DNAJB12, KNSTRN, ZNF483, CFAP65, SH3D19, CCDC170, OAS2, TLR10, GPM6A, DERL1, TNS4, RIPK4, EPB41L5, ATXN7L3B, GSTM2, CNTNAP4, GHR, GBX2, PLIN2, KRABD4, ACVR2A, LRRC57, AVPR1A, PPP1R2, FRMPD4,
SIRPA, XKR4, SNX19, EPPIN-WFDC6, LMO2, POLR1E, PRRG3, TMEM79, TOMM22, SLC52A3, TLR2, RTL10, RRP12, WDR48, FIBIN, LHFPL2, GAS1, DHX15, GPRC5A, FAM180A, NT5DC3, EPDR1, FOXJ3, DRAM1, ZNF326,
RPS24, ALS2, HCP5, TAFA3, SLC39A13, RBFOX3, P3H3, ADAM12, ARL4C, FAIM2, NCR1, CETN1, TADA3, STC2, C20orf203, TMEM268, ALG1, SFTPA1, CTSC, SPATA20, PDE7A, PRR27, TMEM214, CDSN, STS,
RIBC1, FBXL17, MYO9B, EMC6, RASA3, HEMK1, ADAM33, PPP2R1B, CTDSPL, RBM14, KBTBD11, HHEX, GSDMD, VAMP8, BOD1L1, JRKL, UACA, DVL2, SDF2, ZNF469, ATXN1, SLC30A4, NEK8, ZNF384, DHRS12,
SDHA, SLC30A5, RNF26, CIMIP5, TM2D2, LOXL2, ERV3-1, TBC1D22A, PGM3, GPAT3, PLEKHM1, TICAM2, TYRO3, C2orf72, TEX35, TIFAB, UGT3A1, P2RX7, LGALSL, ZMYM3, CHRNB3, COX18, TMED7-TICAM2, RAD54B, SHFL,
LAYN, RHOBTB1, ZSWIM1, SH3PXD2B, DNAJC18, AKR1B1, NHLRC1, CTTN, KCNAB2, DCTN4, ATF7IP, IGFBP3, VIPR1, RANBP10, WSB2, BTN2A1, CTSK, EDA2R, INSIG2, CERS1, SNX11, SRXN1, KLHL4, SMC3, SDC4

Link: http://www.targetscan.org/cgi-bin/targetscan/vert_70/targetscan.cgi?mirg=hsa-miR-588
